Relations of Saccharomyces cerevisiae ELP6 in curated interaction databases, through Pathway Commons

ELP6 interacts with ELP2 (IntAct/BioGRID) [PMID 11390369, 11435442, 11689709, 11904415, 15138274, 22343726 and 1 more]; ELP3 (IntAct/BioGRID) [PMID 11435442, 11689709, 15138274, 16429126, 21179020, 22343726 and 1 more]; ELP4 (IntAct/BioGRID) [PMID 11435442, 11689709, 15138274, 18467557, 22343726, 22556426 and 2 more]; HAP2 (IntAct) [PMID 10688190]; SSA1 (IntAct) [PMID 19536198]; TAF9 (BioGRID) [PMID 12052880].
ELP6 is in a complex with ELP2 (IntAct) [PMID 12676794, 14681455, 15020047, 17320508]; ELP3 (IntAct) [PMID 12676794, 14681455, 15020047, 17320508]; ELP4 (IntAct) [PMID 12676794, 14681455, 15020047, 17320508].